Organism: Homo sapiens
Source: Probes & Drugs

Targets (6):
- SGSM3 (small G protein signaling modulator 3): biochemical pActivity 6.25
- HPGD (15-hydroxyprostaglandin dehydrogenase): biochemical pActivity 4.47
- TDP1 (tyrosyl-DNA phosphodiesterase 1): biochemical pActivity 4.3
- HSD17B10 (hydroxysteroid 17-beta dehydrogenase 10): biochemical pActivity 4.55
- KDM4E (lysine demethylase 4E): biochemical pActivity 4.55
- ALDH1A1 (aldehyde dehydrogenase 1 family member A1): biochemical pActivity 4.5

Compound: PD005283
